microRNA set: potassium:proton antiporter activity (GO:0015386)
Species: Rattus norvegicus
Database: miEAA, GO Annotations indirect mature

microRNAs (2):
rno-miR-327, rno-miR-7a-5p
